Organism: Rattus norvegicus
Source: NCI-Nature Pathway Interaction Database, Enrichment Map gene sets
Note: members projected from human orthologs

Genes (36):
- Pik3cb (phosphatidylinositol-4,5-bisphosphate 3-kinase, catalytic subunit beta)
- Mapk3 (mitogen activated protein kinase 3)
- Gnb1 (G protein subunit beta 1)
- Cxcl13 (C-X-C motif chemokine ligand 13)
- Raf1 (Raf-1 proto-oncogene, serine/threonine kinase)
- Pf4 (platelet factor 4)
- Mtor (mechanistic target of rapamycin kinase)
- Akt1 (AKT serine/threonine kinase 1)
- Pdpk1 (3-phosphoinositide dependent protein kinase-1)
- Hras (HRas proto-oncogene, GTPase)
- Cxcr3 (C-X-C motif chemokine receptor 3)
- Cxcl11 (C-X-C motif chemokine ligand 11)
- Mlst8 (MTOR associated protein MLST8)
- Mapk14 (mitogen activated protein kinase 14)
- Rictor (RPTOR independent companion of MTOR, complex 2)
- Nras (NRAS proto-oncogene, GTPase)
- Map2k3 (mitogen activated protein kinase kinase 3)
- Mapk11 (mitogen-activated protein kinase 11)
- Cxcl10 (C-X-C motif chemokine ligand 10)
- Map2k1 (mitogen activated protein kinase kinase 1)
- Arrb1 (arrestin, beta 1)
- Src (SRC proto-oncogene, non-receptor tyrosine kinase)
- Kras (KRAS proto-oncogene, GTPase)
- Map2k6 (mitogen-activated protein kinase kinase 6)
- Mapkap1 (MAPK associated protein 1)
- Gnai1 (G protein subunit alpha i1)
- Gnai3 (G protein subunit alpha i3)
- Mapk1 (mitogen activated protein kinase 1)
- Dnm1 (dynamin 1)
- Map2k2 (mitogen activated protein kinase kinase 2)
- Pik3r1 (phosphoinositide-3-kinase regulatory subunit 1)
- Gnao1 (G protein subunit alpha o1)
- Gnaz (G protein subunit alpha z)
- Ccl11 (C-C motif chemokine ligand 11)
- Gnai2 (G protein subunit alpha i2)
- Cxcl9 (C-X-C motif chemokine ligand 9)

Pathway: CXCR3-mediated signaling events
